genu valgum
Homo sapiens, Harmonizome dataset HPO Gene-Disease Associations

The legs angle inward, such that the knees are close together and the ankles far apart. (Human Phenotype Ontology, HP_0002857)

Link: http://compbio.charite.de/hpoweb/showterm?id=HP:0002857
Set type: phenotype
Association: gene-phenotype associations by mapping disease genes to disease phenotypes
Measurement: association by data aggregation

Genes (75):
- NSD1 (nuclear receptor binding SET domain protein 1)
- BPNT2 (3'(2'), 5'-bisphosphate nucleotidase 2)
- TRPS1 (transcriptional repressor GATA binding 1)
- COL9A3 (collagen type IX alpha 3 chain)
- CTNS (cystinosin, lysosomal cystine transporter)
- RAB33B (RAB33B, member RAS oncogene family)
- ELN (elastin)
- GNPTG (N-acetylglucosamine-1-phosphate transferase subunit gamma)
- ORC1 (origin recognition complex subunit 1)
- TBL2 (transducin beta like 2)
- CLCN7 (Cl-/H+ antiporter 7)
- VPS13B (vacuolar protein sorting 13 homolog B)
- CTC1 (CST telomere replication complex component 1)
- EXT2 (exostosin glycosyltransferase 2)
- GLB1 (galactosidase beta 1)
- KIF7 (kinesin family member 7)
- IDUA (alpha-L-iduronidase)
- HBB (hemoglobin subunit beta)
- MPST (mercaptopyruvate sulfurtransferase)
- ZBTB20 (zinc finger and BTB domain containing 20)
- ATRX (ATRX chromatin remodeler)
- RFC2 (replication factor C subunit 2)
- BRAF (B-Raf proto-oncogene, serine/threonine kinase)
- COL2A1 (collagen type II alpha 1 chain)
- CLIP2 (CAP-Gly domain containing linker protein 2)
- COMP (cartilage oligomeric matrix protein)
- CA2 (carbonic anhydrase 2)
- ACAN (aggrecan)
- FBN1 (fibrillin 1)
- COL9A2 (collagen type IX alpha 2 chain)
- GALNS (galactosamine (N-acetyl)-6-sulfatase)
- OCRL (OCRL inositol polyphosphate-5-phosphatase)
- TGFB1 (transforming growth factor beta 1)
- SLCO5A1 (solute carrier organic anion transporter family member 5A1)
- GTF2I (general transcription factor IIi)
- PEPD (peptidase D)
- LIMK1 (LIM domain kinase 1)
- MAP2K2 (mitogen-activated protein kinase kinase 2)
- SULF1 (sulfatase 1)
- COL9A1 (collagen type IX alpha 1 chain)
- DYM (dymeclin)
- NF1 (neurofibromin 1)
- EVC2 (EvC ciliary complex subunit 2)
- KRAS (KRas proto-oncogene, GTPase)
- BCOR (BCL6 corepressor)
- LIFR (LIF receptor subunit alpha)
- GTF2IRD1 (GTF2I repeat domain containing 1)
- MATN3 (matrilin 3)
- FLNA (filamin A)
- RAB23 (RAB23, member RAS oncogene family)
- CYP19A1 (cytochrome P450 family 19 subfamily A member 1)
- B3GALT6 (beta-1,3-galactosyltransferase 6)
- CHST3 (carbohydrate sulfotransferase 3)
- SERPINH1 (serpin family H member 1)
- NFIX (nuclear factor I X)
- MAP2K1 (mitogen-activated protein kinase kinase 1)
- EIF2AK3 (eukaryotic translation initiation factor 2 alpha kinase 3)
- SHOX (SHOX homeobox)
- VDR (vitamin D receptor)
- IFT172 (intraflagellar transport 172)
- COL11A1 (collagen type XI alpha 1 chain)
- SKI (SKI proto-oncogene)
- EXT1 (exostosin glycosyltransferase 1)
- KIF22 (kinesin family member 22)
- BAZ1B (bromodomain adjacent to zinc finger domain 1B)
- EVC (EvC ciliary complex subunit 1)
- B3GAT3 (beta-1,3-glucuronyltransferase 3)
- NOTCH2 (notch receptor 2)
- RUNX2 (RUNX family transcription factor 2)
- ARSB (arylsulfatase B)
- HSPG2 (heparan sulfate proteoglycan 2)
- ATP7A (ATPase copper transporting alpha)
- TRPV4 (transient receptor potential cation channel subfamily V member 4)
- CBS (cystathionine beta-synthase)
- TNFSF11 (TNF superfamily member 11)
